Organism: Homo sapiens
Source: Harmonizome dataset CTD Gene-Chemical Interactions
Set type: chemical
Association: gene-chemical associations by manual literature curation
Measurement: association by literature curation

Genes (22):
- MAPK14 (mitogen-activated protein kinase 14)
- GSTT2 (glutathione S-transferase theta 2 (gene/pseudogene))
- HMOX1 (heme oxygenase 1)
- GSTA2 (glutathione S-transferase alpha 2)
- NOS2 (nitric oxide synthase 2)
- LEF1 (lymphoid enhancer binding factor 1)
- GSTA4 (glutathione S-transferase alpha 4)
- MAP2K1 (mitogen-activated protein kinase kinase 1)
- GCLM (glutamate-cysteine ligase modifier subunit)
- ABCC1 (ATP binding cassette subfamily C member 1 (ABCC1 blood group))
- ABCC2 (ATP binding cassette subfamily C member 2)
- GSTM1 (glutathione S-transferase mu 1)
- GCLC (glutamate-cysteine ligase catalytic subunit)
- MAPK3 (mitogen-activated protein kinase 3)
- GSTZ1 (glutathione S-transferase zeta 1)
- GSTP1 (glutathione S-transferase pi 1)
- CBR1 (carbonyl reductase 1)
- MAPK8 (mitogen-activated protein kinase 8)
- GSTA3 (glutathione S-transferase alpha 3)
- GSTA1 (glutathione S-transferase alpha 1)
- CYP1A1 (cytochrome P450 family 1 subfamily A member 1)
- NFE2L2 (NFE2 like bZIP transcription factor 2)

Set: Ethacrynic Acid
Link: http://ctdbase.org/detail.go?type=chem&acc=D004976
